Disease: progressive myoclonic epilepsy type 6
Species: Homo sapiens
Database: GenCC gene-disease validity submissions
Identifier: MONDO:0013526

Genes (1):
- GOSR2 (golgi SNAP receptor complex member 2): strong (autosomal recessive, Labcorp Genetics (formerly Invitae)) PMID:21549339 PMID:23449775; supportive (autosomal recessive, Orphanet) PMID:21549339; strong (autosomal recessive, PanelApp Australia) PMID:21549339 PMID:24458321
